Organism: Drosophila melanogaster
Source: FlyBase phenotype annotations (phenotypic class, or the anatomical structure affected)

Genes whose perturbation gives this phenotype (1):
- rn (rotund): rn<tod> (increased number) PMID:24268416

Phenotype: adult olfactory receptor neuron Ir75d ac2
Olfactory receptor neuron Ir75d with its sensory dendrite in an antennal coeloconic sensillum ac2 (Silbering et al., 2011). It responds strongly to changes in humidity (Yao et al., 2005).
Identifier: FBbt:00110014
Synonyms: ionotropic receptor neuron Ir75d ac2; Ir75d ac2; ORN ac2Z; ORN Ir75d ac2
Parent terms: is a hygrosensory neuron; is a adult olfactory receptor neuron Ir75d
